# calcium ion transmembrane transport via high voltage-gated calcium channel (GO:0061577)

Organism: Mus musculus
Source: miEAA, GO Annotations indirect mature

microRNAs (3):
mmu-miR-153-3p, mmu-miR-17-5p, mmu-miR-301b-3p
